GO term: cell junction maintenance
Species: Macaca mulatta
Database: Gene Ontology annotations
Description: The organization process that preserves a cell junction in a stable functional or structural state. A cell junction is a specialized region of connection between two cells or between a cell and the extracellular matrix.
Identifier: GO:0034331
Parent terms: is a cell junction organization; is a cellular component maintenance
Child terms with annotated genes: cell-cell junction maintenance (23); maintenance of synapse structure (29)
Aspect: biological process
Evidence codes: IEA electronic annotation

Genes annotated directly (2):
- CLDN1 (claudin 1): involved in, IEA
- CLDN3 (claudin 3): involved in, IEA

Further genes annotated to more specific terms (51):
- A0A5F7Z9Q7
- AFDN (afadin, adherens junction formation factor)
- APPL1 (adaptor protein, phosphotyrosine interacting with PH domain and leucine zipper 1)
- BSN (bassoon presynaptic cytomatrix protein)
- C1QL1 (complement C1q like 1)
- C1QL2 (complement C1q like 2)
- C1QL3 (complement C1q like 3)
- C1QL4 (complement C1q like 4)
- C1QTNF3 (C1q and TNF related 3)
- CADM1 (cell adhesion molecule 1)
- CAMSAP3 (calmodulin regulated spectrin associated protein family member 3)
- CBLN1 (cerebellin 1 precursor)
- CBLN2 (cerebellin 2 precursor)
- CBLN3 (cerebellin 3 precursor)
- CBLN4 (cerebellin 4 precursor)
- CD177 (CD177 molecule)
- CNTNAP1 (contactin associated protein 1)
- CSF1R (colony stimulating factor 1 receptor)
- CSMD2 (CUB and Sushi multiple domains 2)
- DLG1 (discs large MAGUK scaffold protein 1)
- DLG2 (discs large MAGUK scaffold protein 2)
- DLG3 (discs large MAGUK scaffold protein 3)
- DLG4 (discs large MAGUK scaffold protein 4)
- DSC1 (desmocollin 1)
- DSP (desmoplakin)
- ERC1 (ELKS/RAB6-interacting/CAST family member 1)
- ERC2 (ELKS/RAB6-interacting/CAST family member 2)
- F2R (coagulation factor II thrombin receptor)
- F2RL1 (F2R like trypsin receptor 1)
- FERMT2 (FERM domain containing kindlin 2)
- GRN (granulin precursor)
- INAVA (innate immunity activator)
- KIAA1614 (KIAA1614)
- KIFC3 (kinesin family member C3)
- KIRREL1 (kirre like nephrin family adhesion molecule 1)
- MTSS1 (MTSS I-BAR domain containing 1)
- PARD6A (par-6 family cell polarity regulator alpha)
- PARD6B (par-6 family cell polarity regulator beta)
- PARD6G (par-6 family cell polarity regulator gamma)
- PCLO (piccolo presynaptic cytomatrix protein)
- PKP1 (plakophilin 1)
- PLEKHA7 (pleckstrin homology domain containing A7)
- PLXNA4 (plexin A4)
- PRICKLE1 (prickle planar cell polarity protein 1)
- RIMS1 (regulating synaptic membrane exocytosis 1)
- RIMS2 (regulating synaptic membrane exocytosis 2)
- RIMS3 (regulating synaptic membrane exocytosis 3)
- SORT1 (sortilin 1)
- SYNGAP1 (synaptic Ras GTPase activating protein 1)
- TANC2 (tetratricopeptide repeat, ankyrin repeat and coiled-coil containing 2)
- WHRN (whirlin)
